# HCT15 LARGE INTESTINE TenPx18

Organism: Homo sapiens
Source: Enrichr library CCLE Proteomics 2020
Set type: proteins with high abundance in a cell line or tissue by mass spectrometry
Resource: https://portals.broadinstitute.org/ccle

Genes (434):
ABCB1 ABCB4 ABI2 ADD1 ADD3 ADI1 ADNP2 AGAP1 AGO1 AGTPBP1 AJUBA AKTIP ALDH1L1 ALS2 ANKHD1 ANKRD20A1 ANOS1 ANXA11 ANXA9 APBB2 API5 APOBEC3F ARFIP2 ARHGAP5 ARHGAP8
ARHGEF16 ASNS ASXL1 ATG12 ATG2B ATG4B ATP2C2 AXIN1 AZI2 B3GALNT1 BCDIN3D BCLAF3 BCORL1 BIRC6 BLOC1S4 BMAL1 BSDC1 C19orf53 C2CD5 C5orf24 CAB39 CACNA1F CALM2 CAMKK2 CAMLG
CAMSAP1 CARM1 CCDC149 CCDC186 CCHCR1 CCNC CDC42EP5 CDH17 CDHR5 CEP120 CEP131 CEP295 CEP43 CEP68 CEP76 CEP78 CEP83 CFTR CHGB CHMP2B CHRNE CLDN2 CLIP2 CLIP4 CLN6
CNKSR1 CNOT10 CNOT3 CNOT9 COBL COMMD5 CORO1A CORO6 CPTP CR1 CRACR2A CRAT CROCC CRTC1 CRTC3 CSNK1D CSPP1 CTDSP1 CUL3 CYP2U1 DCAKD DCK DCP1A DCUN1D5 DENND4C
DGKE DGKQ DIP2A DLL1 DNAH3 DPEP1 DRG1 DYNC2I2 E2F1 EIF3E EIF3F EIF3H EIF4G2 EIF4G3 ELL3 EML4 ENOPH1 EPC2 ERI1 ESPL1 ETNK1 EYA3 FAF1 FAR2 FAT1
FAT3 FAU FBXW2 FGD3 FGD6 FHIP1A FIBP FICD FLII FNDC1 FRA10AC1 FRAS1 GCC2 GGA2 GLB1L3 GLI1 GMEB1 GMPPA GOLPH3L GPN1 GPN3 GTPBP1 H1-2 HAUS3 HAUS4
HAUS5 HDAC6 HDGFL2 HEATR6 HIF1A HLCS HMGB2 HMGXB4 HOOK3 HOXB6 HOXB9 HOXD9 HPCAL4 HSP90AA1 HSPA14 IBTK IFT122 IFT54 ILF2 IPO11 IPO5 IPO8 IRF3 JMY KCNQ5
KCNV2 KDM2B KHK KIAA1958 KICS2 KIF5A KLC1 KLHL11 KLHL13 KMT5B KPNA3 KYAT3 LARP1 LCOR LHPP LIMS2 LRFN1 LRRC42 LRRC45 LRRK2 LUC7L2 LYRM2 LZTFL1 MAD2L1 MADD
MAP3K21 MAP3K3 MAPK10 MAPK8 MASP2 MCFD2 METTL25 MEX3C MIA2 MINPP1 MLF1 MLLT6 MLX MLXIP MOB2 MPHOSPH8 MPND MRTFB MT-ATP8 MTHFSD MTMR3 MTMR9 MYH1 MYO5B NAA16
NAA38 NAA80 NAAA NAB2 NCKAP5 NEDD1 NET1 NFATC2IP NHLRC2 NIBAN3 NLRP2 NMRK1 NOLC1 NRGN NTN1 NUFIP2 NYNRIN OGA OLR1 OSBP OSBPL11 OTUD3 PAAF1 PACS2 PACSIN2
PADI3 PALD1 PAN3 PANK4 PARD6A PATL1 PCBD1 PCGF1 PCM1 PCYT2 PDCD10 PDE6C PDP2 PDPK1 PDXK PHACTR2 PHACTR4 PHF13 PHGDH PHKG2 PHLDA2 PI4K2B PIBF1 PIGL PIWIL2
POLL PPM1A PPP1R14B PPP1R7 PPP2R2A PRDM8 PRMT7 PRPF18 PRR15L PRR3 PRR5 PRRC1 PSAT1 PUM1 PUM2 PYCR1 QRICH1 RAB17 RAB20 RAB28 RAB8A RABL6 RAD54L2 RBBP6 RBMXL2
RC3H1 RELCH RETREG1 RFX1 RHBDD1 RHOU RNFT1 RPL38 RPS10 RPS10P5 RPS6KB1 RPS7 RPUSD2 RRM1 RRM2 RSRC1 RWDD2B SAR1A SATB2 SBNO1 SECTM1 SENP6 SET SH2B1 SH3BGRL2
SH3BP2 SH3GLB2 SHMT1 SIGIRR SKI SLC25A37 SLC2A3 SMAD1 SMAD9 SMG9 SMYD3 SNRNP27 SNX2 SPIRE2 SPPL2B SPX SRBD1 SS18 STAP2 STK17B STRADA STX10 STX11 SUGT1 SULT2A1
TAF1 TBC1D1 TBC1D10B TBC1D24 TBC1D30 TBC1D31 TBC1D4 TENM3 TENM4 TFEB TGFBR3 THRAP3 TIAL1 TMA16 TMC4 TMEM47 TMEM54 TNKS TNNC2 TNRC6A TNRC6B TOM1L1 TOP3B TRA2A TRIM36
TRNT1 TRPM7 TSN TTC19 TTC3 TTC5 TTC9C TUBE1 TUBG1 TUBGCP4 TUBGCP5 TUBGCP6 TULP3 TUT4 TWF1 TXLNG UBALD1 UBE2F UBE2K UBE3D UBIAD1 UBQLN1 UBR3 ULBP1 UPF3A
USP47 USP8 UXT VHL VIPR1 VPS26A VSNL1 WASHC2A WDR13 WDSUB1 WDTC1 WNT7A XPO4 XPO6 XRCC3 XRN1 YARS1 YTHDF2 YTHDF3 YWHAH ZBTB25 ZC3H15 ZCCHC7 ZNF121 ZNF227
ZNF268 ZNF274 ZNF367 ZNF418 ZNF526 ZNF836 ZNG1A ZSCAN29 ZSWIM9
